Regulator: NRF1 (nuclear respiratory factor 1)
Species: Homo sapiens
Database: RegNetwork

Targets (529):
ABCA17P, ABCA3, ABCF3, ABHD10, ABHD4, ABHD5, ABL1, ACAD9, ACIN1, ACP1, ACTN4, ADAM10, ADH6, ADI1, AFG3L1P, AHRR, AJUBA, ALAS1, ALG8, ALKBH5, AMACR, AMZ2, ANGEL2, ANK1, ANKRD26,
ANKRD30BL, AP3B1, AP4S1, APBA3, APBB3, APC, APOH, ARF4, ARHGAP5, ARHGAP5-AS1, ARMC6, ARRDC1-AS1, ARRDC3, ARSK, ASNSD1, ATP5ME, ATP5PO, ATP6V0E2-AS1, ATP6V1D, ATP6V1F, ATPSCKMT, AURKA, BAGE, BAGE2, BAGE3,
BAGE4, BAGE5, BANP, BCCIP, BCR, BIN2, BLOC1S4, BORCS8-MEF2B, BRD2, BRME1, BTF3, C10orf88, C11orf71, C14orf119, C1orf35, C1orf50, C2CD3, C4orf46, C6orf136, C8orf48, CACYBP, CANT1, CAPNS1, CAPS, CASP2,
CATSPERD, CBLL1, CBX5, CCDC116, CCDC12, CCDC127, CCNT2, CCT3, CCT5, CD7, CDC42, CDC5L, CDC7, CENPBD1P, CENPU, CEP104, CEP170, CEP20, CEP250, CFDP1, CHCHD4, CHMP2A, CHTOP, CISD1, CKLF,
CLASP1, CLEC17A, CNST, COMMD8, COP1, COX17, COX6A1, CPNE1, CRKL, CRTC1, CSDE1, CSE1L, CSNK1A1, CSNK2B, CSTF1, CXCR4, CXorf38, CYCS, CYRIB, DAD1, DAGLB, DCAF8, DEDD2, DEMA1, DFFB,
DHRS2, DHX32, DHX34, DIDO1, DLD, DLEU1, DMKN, DNAJA3, DNAJB9, DNAJC28, DPF2, DSN1, DTD2, DTL, DYNC2I1, DYNLL1, DYRK1B, EED, EEF1AKMT1, EEF2, EHMT1, EID1, EID2, EID2B, EIF1,
EIF2S1, EIF2S2, EIF3E, EIF5A, ELOF1, ELP6, EMC10, EMC6, ENDOG, ENTPD6, ERBB3, ERCC6, ESS2, ETFB, ETFDH, EXOC8, FADD, FAHD2B, FAM120B, FAM220A, FAM222B, FAM24B, FANK1, FARSB, FBXO31,
FGF21, FIP1L1, FLJ30679, FMC1, FMR1, FNBP4, FRG1BP, FXR2, FXYD3, GALNT3, GATD3, GBA1LP, GEMIN2, GGTLC2, GMCL1, GNB1L, GOLGA2, GOPC, GPATCH11, GPBP1L1, GPR132, GRB2, GTF3A, GTF3C1, HBS1L,
HCST, HEATR5B, HELQ, HEMK2, HINFP, HINT1, HNRNPA1, HNRNPA1P10, HNRNPH1, HNRNPH3, HNRNPUL2, HP1BP3, HSH2D, IDE, IFNAR1, IFT172, IL4I1, ING1, INTS7, IPO11, IRGQ, JMJD4, KATNIP, KCTD13, KDM8,
KHDRBS1, KIF3A, KIFAP3, KRI1, KRTCAP2, KRTDAP, LDHA, LIAT1, LINS1, LOC100130987, LOC220729, LOC399815, LOC642852, LOC93622, LRRC27, LSM7, LSP1P4, LSR, LYPLA1, MAFF, MAN1B1, MAN1B1-DT, MAP1LC3B, MAP2K7, MAPK1,
MAPKAP1, MBD1, MCRS1, MEGF8, MINK1, MIS18A, MKNK1, MKNK2, MLH3, MLST8, MOK, MORN5, MPC2, MRPL17, MRPL24, MRPL32, MRPL34, MRPL40, MRPL45, MRPL54, MRPS18B, MRPS18C, MRS2, MTCH2, MTG1,
MTHFSD, MTTP, MYCBP, MYCBP2, MYPOP, NAGK, NANP, NAPG, NAT9, NBPF1, NCAPD3, NDEL1, NDUFA3, NDUFA6, NDUFA8, NFS1, NFYA, NKD1, NLE1, NOB1, NOTUM, NPM1, NPRL3, NQO1, NR1D1,
NUDCD2, NUP107, NUP214, NUP50, NUP62, OARD1, OCIAD1, OGA, OPA1, OSER1, P3H1, PABIR1, PAGR1, PAM16, PAPOLA, PARD6B, PARK7, PATL1, PCIF1, PDCD6IP, PDCL3, PDE4DIP, PDRG1, PELI1, PFKFB4,
PGAM1, PGP, PHF12, PHF23, PI4KA, PIP5K1A, PITPNB, PLK4, PMF1, PNN, POFUT2, POLA2, POLH, POLR2I, POU2F1, PPA1, PPARGC1A, PPME1, PPP1CB, PPP1R10, PPP2CA, PPP2R3B, PPRC1, PRAME, PRAME-AS,
PRDX3, PRDX5, PREB, PRELID3B, PRMT2, PROM2, PSMA2, PSMA6, PTCD3, PTTG1IP, PUDP, RAB14, RAB18, RAB1B, RAB35, RAB36, RABIF, RAD21, RAD23A, RALGAPB, RANBP3, RASAL3, RBM12, RBM12B, RBM39,
RBM7, RCC1, RHOA, RIOK2, RNF149, ROCK1P1, ROMO1, RPL13A, RPL13AP5, RPL14, RPL36, RPP38, RPP38-DT, RPS29, RPS6KB1, RRP1, RSPH14, RSRP1, RTL10, RTN3, RXRB, SAFB, SAFB2, SAMHD1, SAMTOR,
SARS1, SAYSD1, SBSN, SCFD1, SDF2L1, SDHA, SDHAP1, SDHB, SDR39U1, SELENOI, SELENOT, SEPTIN2, SGTA, SHMT2, SINHCAF, SKIC3, SLC2A11, SLC35A4, SLC38A12, SLC39A5, SLC39A7, SLC3A2, SLC46A1, SLX4, SMAD4,
SMARCA4, SMARCC1, SMG9, SMIM11, SNAP29, SNHG1, SNORD12, SNORD12B, SNORD12C, SNORD17, SNRNP70, SNRPN, SPAST, SPC24, SPEN, SPI1, SPPL2B, SPRTN, SPRY4, SRP54, SRRM1, SRSF1, SRSF10, STRN3, SUGP2,
SULT2A1, SUMF2, SWI5, SYNGR4, SYS1, SYS1-DBNDD2, TAOK2, TASOR2, TAX1BP3, TBC1D5, TCTA, TFB2M, TFEB, THAP5, THAP7, THAP7-AS1, THOP1, TIA1, TM9SF2, TMED4, TMEM141, TMEM143, TMEM209, TMEM250, TMEM43,
TMX1, TOLLIP, TOLLIP-DT, TOMM20, TOMM34, TOP1, TPM1, TPR, TRAPPC6B, TRIM37, TRMO, TSEN2, TSLIG3A, TUBD1, TXNL1, U2AF2, UBE2V1, UBN2, UNC45B, UROS, USO1, USP21, UTP18, VDAC3, VPS26B,
VPS26C, VRK3, WDR18, WDR4, WIPI2, XPO5, XRCC2, XRCC5, YDJC, YEATS4, ZBED11, ZBTB17, ZC3H8, ZFAS1, ZMYM4, ZNF12, ZNF248, ZNF280A, ZNF280B, ZNF473, ZNF483, ZNF526, ZNF542P, ZNF576, ZNF595,
ZNF652, ZNF718, ZNF74, ZNFX1
